Gene list: regulation of apoptotic signaling pathway (GO:2001233)
Species: Caenorhabditis elegans
Database: WormEnrichr library Coexpression Predicted GO Biological Process 2018
Set type: genes predicted for the term from their co-expression with genes already linked to it

Genes (200):
F41G3.5 vha-6 slc-17.6 pgp-3 slc-36.2 Y18D10A.23 gba-4 C01B10.3 nhr-80 F33D11.7 vha-20 pkd-2 F17E9.3 Y7A5A.1 lfe-2 mab-3 spl-1 pmt-1 bas-1 smf-3 F36H12.9 rpl-15 hacl-1 aman-3 ZK354.6
Y51B9A.9 abt-4 abt-2 tag-329 ubq-2 haf-4 aat-6 cpr-4 mrp-3 F25F2.1 Y71G12B.27 fat-6 fat-1 spp-5 F38E1.3 Y32F6A.4 R08F11.1 klf-1 nhx-2 F26A3.4 acl-7 C05C12.1 cpz-2 asp-4 Y43F8B.19
sgk-1 mps-3 smp-2 rack-1 Y32F6B.1 cpna-1 amt-4 catp-7 C14C10.1 cpr-9 aldo-1 acox-1.6 ctl-2 asp-6 Y105C5A.24 C27A7.5 ZK550.6 K07E3.4 dhhc-12 nhx-8 haf-9 inx-16 asp-3 T26E3.6 C14H10.3
bcat-1 rpl-14 AC3.5 fat-3 fat-2 asp-5 Y51A2D.13 T19D12.5 W03D8.8 gta-1 pyk-2 pmt-2 C31H5.6 got-1.2 mctp-1 cyn-2 elo-8 trf-1 gba-1 abhd-3.2 oatr-1 tmem-135 rps-4 C18B2.5 sulp-7
asp-2 fat-4 rpl-9 spp-1 ltah-1.2 C55B7.10 F32H5.1 Y38F2AR.12 F35C8.5 gcy-12 cnnm-2 hpd-1 R102.4 B0207.7 C49C3.9 gly-5 glc-1 lgmn-1 adt-2 mpk-2 ech-7 B0303.11 rps-14 unc-27 cpz-1
K12H4.7 sid-2 pgp-11 gpd-3 spe-8 F56F10.1 daf-22 csq-1 C38H2.2 nspg-6 lon-1 strt-10 pcp-1 gas-1 Y92H12A.2 asg-2 vglu-2 F32B4.2 asp-1 sma-4 kynu-1 gtl-1 zip-3 cgt-2 C26B9.5
mlc-2 Y38H8A.4 dhcr-24 mans-2 tnt-2 C14A4.13 tdo-2 asm-2 sma-10 cyc-2.2 rps-5 Y51A2D.8 gcp-2.1 cept-1 glna-1 elo-1 aagr-1 C08F8.6 srdh-1 T15B12.2 ZC581.2 nlp-40 wht-5 ZK354.2 tni-3
fshr-1 dhs-28 cpr-6 rhr-1 apy-1 zipt-2.1 elo-2 ctsa-1.2 K11C4.1 ctsa-3.1 M05D6.1 rpl-7 Y39G8C.2 Y32F6A.5 Y51A2D.1 aagr-2 swt-1 pbo-4 pcp-3 lipl-5 rnh-1.1 Y47G6A.5 F19C7.2 nkb-2 K07A3.3
